Organism: Homo sapiens
Source: miEAA, GO Annotations indirect mature

microRNAs (1192):
hsa-miR-765 hsa-miR-3663-5p hsa-miR-9500 hsa-miR-4283 hsa-miR-653-3p hsa-miR-1264 hsa-miR-3118 hsa-miR-22-3p hsa-miR-331-3p hsa-miR-17-3p hsa-miR-6828-5p hsa-miR-466 hsa-miR-6776-5p hsa-miR-892c-5p hsa-miR-548x-3p hsa-miR-522-5p hsa-miR-520c-3p hsa-miR-4802-3p hsa-miR-6774-5p hsa-miR-5087 hsa-miR-5587-5p hsa-miR-4729 hsa-miR-8089 hsa-miR-645 hsa-miR-6719-3p
hsa-miR-4290 hsa-miR-4715-3p hsa-miR-548d-5p hsa-miR-1909-5p hsa-miR-4691-3p hsa-miR-548t-5p hsa-miR-6778-5p hsa-miR-5583-3p hsa-miR-5572 hsa-miR-6516-5p hsa-miR-6763-5p hsa-miR-4747-5p hsa-miR-3681-3p hsa-miR-4642 hsa-miR-548aa hsa-miR-5683 hsa-miR-6854-5p hsa-miR-3927-3p hsa-miR-198 hsa-miR-30e-5p hsa-miR-139-3p hsa-miR-4311 hsa-miR-5580-3p hsa-miR-7107-3p hsa-miR-4272
hsa-miR-5699-3p hsa-miR-370-3p hsa-miR-122b-5p hsa-miR-3922-5p hsa-miR-6891-5p hsa-miR-412-3p hsa-miR-3200-5p hsa-miR-585-5p hsa-miR-4521 hsa-miR-892c-3p hsa-miR-6801-5p hsa-miR-4678 hsa-miR-1199-3p hsa-miR-7110-5p hsa-miR-4651 hsa-miR-6738-3p hsa-miR-6835-3p hsa-miR-3174 hsa-miR-4773 hsa-miR-6867-3p hsa-miR-6884-5p hsa-miR-6828-3p hsa-miR-654-5p hsa-miR-92a-1-5p hsa-miR-570-5p
hsa-miR-95-3p hsa-miR-302d-3p hsa-miR-635 hsa-miR-3666 hsa-miR-548c-5p hsa-miR-663a hsa-miR-339-5p hsa-miR-5011-5p hsa-miR-96-5p hsa-miR-6829-5p hsa-miR-4477a hsa-miR-541-5p hsa-miR-130a-3p hsa-miR-4504 hsa-miR-6759-5p hsa-miR-7977 hsa-miR-3659 hsa-miR-3909 hsa-miR-421 hsa-miR-548x-5p hsa-miR-7151-5p hsa-miR-1304-5p hsa-miR-4726-5p hsa-miR-505-3p hsa-miR-520g-3p
hsa-miR-593-5p hsa-miR-6766-5p hsa-miR-1537-5p hsa-miR-6077 hsa-miR-30c-1-3p hsa-miR-335-5p hsa-miR-7974 hsa-miR-154-5p hsa-miR-195-5p hsa-miR-141-3p hsa-miR-6729-3p hsa-miR-4434 hsa-miR-520f-3p hsa-miR-153-3p hsa-miR-548z hsa-miR-7852-3p hsa-miR-5692a hsa-miR-6074 hsa-miR-224-5p hsa-miR-1972 hsa-miR-192-3p hsa-miR-125a-5p hsa-miR-6857-5p hsa-miR-3202 hsa-miR-1249-5p
hsa-miR-342-5p hsa-miR-6501-5p hsa-miR-4699-5p hsa-miR-3689d hsa-miR-4265 hsa-miR-548a-5p hsa-miR-4789-3p hsa-miR-4650-3p hsa-miR-4778-3p hsa-miR-4786-5p hsa-miR-302c-3p hsa-miR-4742-5p hsa-miR-449a hsa-miR-4796-3p hsa-miR-4675 hsa-miR-1321 hsa-miR-1267 hsa-miR-103a-3p hsa-miR-1278 hsa-miR-30c-5p hsa-miR-508-5p hsa-miR-195-3p hsa-miR-4695-3p hsa-miR-7106-5p hsa-miR-7-2-3p
hsa-miR-548aq-3p hsa-miR-6751-5p hsa-miR-4689 hsa-miR-607 hsa-miR-608 hsa-miR-519c-3p hsa-miR-519a-5p hsa-miR-497-5p hsa-miR-18b-5p hsa-miR-4666a-3p hsa-miR-296-3p hsa-miR-559 hsa-miR-6508-5p hsa-miR-6748-3p hsa-miR-3178 hsa-miR-615-3p hsa-miR-548k hsa-miR-570-3p hsa-miR-4682 hsa-miR-4719 hsa-miR-3128 hsa-miR-8067 hsa-miR-4421 hsa-miR-29c-3p hsa-miR-200a-3p
hsa-miR-6871-3p hsa-miR-423-5p hsa-miR-191-5p hsa-miR-567 hsa-miR-583 hsa-miR-8080 hsa-miR-6825-5p hsa-miR-5000-3p hsa-miR-6753-3p hsa-miR-204-5p hsa-miR-548a-3p hsa-miR-3910 hsa-miR-211-5p hsa-miR-7113-5p hsa-miR-548ar-5p hsa-miR-6732-3p hsa-miR-1288-3p hsa-miR-4652-3p hsa-miR-6817-5p hsa-miR-3934-3p hsa-miR-320e hsa-miR-1224-3p hsa-miR-4743-3p hsa-miR-7-5p hsa-miR-6880-5p
hsa-miR-93-5p hsa-miR-875-3p hsa-miR-4709-5p hsa-miR-518f-5p hsa-miR-6803-3p hsa-miR-4781-3p hsa-miR-6885-5p hsa-miR-8060 hsa-miR-98-3p hsa-miR-106b-5p hsa-miR-890 hsa-miR-5699-5p hsa-miR-518e-5p hsa-miR-335-3p hsa-miR-4287 hsa-miR-6124 hsa-miR-3916 hsa-miR-129-5p hsa-miR-548y hsa-miR-34c-5p hsa-miR-181a-5p hsa-miR-575 hsa-miR-1233-5p hsa-miR-18a-5p hsa-miR-4758-3p
hsa-miR-6511a-5p hsa-miR-6740-5p hsa-miR-5694 hsa-miR-584-3p hsa-miR-6089 hsa-miR-3605-5p hsa-miR-27a-3p hsa-miR-5585-5p hsa-miR-4537 hsa-miR-2114-3p hsa-miR-299-5p hsa-miR-513a-5p hsa-miR-4295 hsa-miR-6823-3p hsa-miR-762 hsa-miR-223-5p hsa-miR-4325 hsa-miR-1298-3p hsa-miR-3074-5p hsa-miR-506-3p hsa-miR-6878-5p hsa-miR-30a-3p hsa-miR-148b-3p hsa-miR-6792-5p hsa-miR-1915-5p
hsa-miR-5009-3p hsa-miR-548f-5p hsa-miR-302d-5p hsa-miR-767-3p hsa-miR-34a-3p hsa-miR-4746-3p hsa-miR-6819-3p hsa-miR-4777-5p hsa-miR-6500-5p hsa-miR-646 hsa-miR-644a hsa-miR-2116-5p hsa-miR-145-3p hsa-miR-1248 hsa-miR-5680 hsa-miR-6509-5p hsa-miR-3973 hsa-miR-1293 hsa-miR-6816-5p hsa-miR-548d-3p hsa-miR-4293 hsa-miR-4446-3p hsa-miR-6073 hsa-miR-181d-5p hsa-miR-3622b-3p
hsa-miR-4735-3p hsa-miR-4270 hsa-miR-571 hsa-miR-5706 hsa-miR-4643 hsa-miR-5010-5p hsa-miR-6788-5p hsa-miR-4422 hsa-miR-6127 hsa-miR-4291 hsa-miR-4684-5p hsa-miR-127-5p hsa-miR-2467-3p hsa-miR-6792-3p hsa-miR-4709-3p hsa-miR-3170 hsa-miR-548i hsa-miR-191-3p hsa-miR-5692b hsa-miR-3689c hsa-miR-3153 hsa-miR-30a-5p hsa-miR-26a-1-3p hsa-miR-186-5p hsa-miR-6795-5p
hsa-miR-19b-1-5p hsa-miR-484 hsa-miR-144-3p hsa-miR-4455 hsa-miR-708-5p hsa-let-7g-3p hsa-miR-148a-3p hsa-miR-4463 hsa-miR-2861 hsa-miR-4692 hsa-miR-4683 hsa-miR-1292-3p hsa-let-7e-5p hsa-miR-4524b-5p hsa-miR-6752-5p hsa-miR-619-3p hsa-miR-887-5p hsa-miR-6849-3p hsa-miR-4517 hsa-miR-1228-3p hsa-miR-33b-5p hsa-miR-4708-5p hsa-miR-4732-5p hsa-miR-548bb-3p hsa-miR-548aj-5p
hsa-miR-510-5p hsa-miR-891b hsa-miR-6772-5p hsa-miR-526b-5p hsa-miR-323a-3p hsa-miR-6883-5p hsa-miR-4795-5p hsa-miR-6505-5p hsa-miR-369-3p hsa-miR-4720-3p hsa-miR-6870-3p hsa-miR-492 hsa-miR-383-3p hsa-miR-371a-5p hsa-miR-6783-3p hsa-miR-6800-5p hsa-miR-4668-3p hsa-miR-6853-5p hsa-miR-1468-3p hsa-miR-4693-3p hsa-miR-4303 hsa-miR-6802-5p hsa-miR-377-5p hsa-miR-92a-3p hsa-miR-562
hsa-miR-7155-5p hsa-miR-6887-5p hsa-miR-5192 hsa-miR-490-3p hsa-miR-19a-5p hsa-miR-219b-5p hsa-miR-3145-5p hsa-miR-367-3p hsa-miR-4510 hsa-miR-4446-5p hsa-miR-1297 hsa-miR-6831-5p hsa-miR-6790-5p hsa-miR-506-5p hsa-miR-558 hsa-miR-185-3p hsa-miR-4323 hsa-miR-5584-5p hsa-miR-4328 hsa-miR-212-3p hsa-miR-601 hsa-miR-3941 hsa-miR-30d-5p hsa-miR-1-3p hsa-miR-6731-5p
hsa-miR-1236-5p hsa-miR-298 hsa-miR-6764-3p hsa-miR-30e-3p hsa-miR-4694-3p hsa-miR-5010-3p hsa-miR-4803 hsa-miR-486-3p hsa-miR-8064 hsa-miR-199a-3p hsa-miR-548at-3p hsa-miR-648 hsa-miR-4252 hsa-miR-4524a-5p hsa-miR-6868-3p hsa-miR-382-3p hsa-miR-519b-5p hsa-miR-7161-3p hsa-miR-505-5p hsa-miR-526a-5p hsa-miR-556-3p hsa-miR-519d-5p hsa-miR-342-3p hsa-miR-4697-5p hsa-miR-186-3p
hsa-miR-4483 hsa-miR-450a-2-3p hsa-miR-3663-3p hsa-miR-192-5p hsa-miR-6867-5p hsa-miR-520e-3p hsa-miR-324-3p hsa-miR-222-3p hsa-miR-326 hsa-miR-5584-3p hsa-miR-6134 hsa-miR-4681 hsa-miR-6893-5p hsa-miR-6504-3p hsa-miR-3940-5p hsa-miR-8069 hsa-miR-1273h-3p hsa-miR-4646-5p hsa-miR-6779-5p hsa-miR-6765-3p hsa-miR-654-3p hsa-miR-6507-5p hsa-miR-5001-5p hsa-miR-6841-5p hsa-miR-331-5p
hsa-miR-30c-2-3p hsa-miR-6847-5p hsa-miR-944 hsa-miR-6730-3p hsa-miR-7154-3p hsa-miR-885-3p hsa-miR-6882-3p hsa-miR-6503-5p hsa-miR-302b-5p hsa-miR-4756-5p hsa-miR-122-5p hsa-miR-548an hsa-miR-1304-3p hsa-miR-649 hsa-miR-2392 hsa-miR-365b-3p hsa-miR-578 hsa-miR-873-3p hsa-miR-28-5p hsa-miR-425-5p hsa-miR-493-5p hsa-miR-219a-2-3p hsa-miR-615-5p hsa-miR-511-3p hsa-miR-181c-5p
hsa-miR-26a-5p hsa-miR-744-5p hsa-miR-766-3p hsa-miR-216a-5p hsa-miR-373-3p hsa-miR-4500 hsa-miR-590-3p hsa-miR-548j-3p hsa-miR-4503 hsa-miR-6132 hsa-miR-221-5p hsa-miR-146a-5p hsa-miR-6895-5p hsa-miR-5702 hsa-miR-135b-3p hsa-miR-4324 hsa-miR-10b-5p hsa-miR-4740-3p hsa-miR-1288-5p hsa-miR-3163 hsa-miR-548ae-5p hsa-miR-30b-3p hsa-miR-6873-5p hsa-miR-6851-5p hsa-miR-3913-5p
hsa-miR-6751-3p hsa-miR-548h-3p hsa-miR-593-3p hsa-miR-1343-3p hsa-miR-367-5p hsa-miR-323b-3p hsa-miR-548f-3p hsa-miR-4804-3p hsa-miR-4784 hsa-miR-939-5p hsa-miR-6513-5p hsa-miR-128-3p hsa-miR-383-5p hsa-miR-6133 hsa-miR-548ag hsa-miR-519a-3p hsa-miR-3975 hsa-miR-3609 hsa-miR-4656 hsa-miR-324-5p hsa-miR-1825 hsa-miR-3189-5p hsa-miR-4724-5p hsa-miR-4492 hsa-miR-548ai
hsa-miR-124-3p hsa-miR-657 hsa-miR-302a-3p hsa-miR-4633-3p hsa-miR-98-5p hsa-miR-16-2-3p hsa-miR-4741 hsa-miR-548as-5p hsa-miR-3175 hsa-miR-518c-5p hsa-miR-148a-5p hsa-miR-4797-5p hsa-miR-4638-5p hsa-miR-3155b hsa-miR-4658 hsa-miR-1197 hsa-miR-202-3p hsa-miR-6855-5p hsa-miR-8054 hsa-miR-181b-5p hsa-miR-1303 hsa-miR-1193 hsa-miR-6086 hsa-miR-519e-3p hsa-miR-134-5p
hsa-miR-4782-5p hsa-miR-548h-5p hsa-miR-3613-3p hsa-miR-548t-3p hsa-let-7f-1-3p hsa-miR-423-3p hsa-miR-6875-5p hsa-miR-1234-3p hsa-miR-8085 hsa-miR-107 hsa-miR-1229-3p hsa-miR-545-3p hsa-miR-4999-5p hsa-miR-6721-5p hsa-miR-95-5p hsa-miR-6501-3p hsa-miR-6859-5p hsa-miR-3622a-3p hsa-miR-3135a hsa-miR-937-5p hsa-miR-6747-5p hsa-miR-378a-5p hsa-miR-1207-5p hsa-miR-10b-3p hsa-miR-3188
hsa-miR-5700 hsa-miR-3139 hsa-miR-548au-3p hsa-miR-548g-5p hsa-miR-6770-5p hsa-miR-449b-5p hsa-miR-548ak hsa-miR-6722-3p hsa-miR-7109-5p hsa-miR-6809-5p hsa-miR-4464 hsa-miR-27b-3p hsa-miR-544a hsa-miR-6845-5p hsa-miR-7843-5p hsa-miR-582-5p hsa-miR-2115-5p hsa-miR-29b-3p hsa-miR-4478 hsa-miR-4465 hsa-miR-4700-5p hsa-miR-450a-1-3p hsa-miR-6499-3p hsa-miR-100-5p hsa-miR-3671
hsa-miR-4268 hsa-let-7a-5p hsa-miR-3148 hsa-miR-1185-5p hsa-miR-577 hsa-miR-34b-3p hsa-miR-519b-3p hsa-miR-4329 hsa-miR-6735-5p hsa-miR-4489 hsa-miR-5197-3p hsa-miR-1911-3p hsa-miR-6804-3p hsa-miR-6797-5p hsa-miR-2355-5p hsa-miR-4790-5p hsa-miR-145-5p hsa-miR-373-5p hsa-miR-20b-5p hsa-miR-130b-3p hsa-miR-19b-2-5p hsa-miR-548b-5p hsa-miR-940 hsa-miR-6890-3p hsa-miR-92b-3p
hsa-miR-548bb-5p hsa-let-7b-5p hsa-miR-651-3p hsa-miR-603 hsa-miR-363-3p hsa-miR-125b-5p hsa-miR-4654 hsa-miR-548ap-3p hsa-miR-3147 hsa-miR-1910-3p hsa-let-7c-5p hsa-miR-208b-3p hsa-miR-7151-3p hsa-miR-193a-3p hsa-miR-8066 hsa-miR-637 hsa-miR-6838-5p hsa-miR-548e-3p hsa-miR-3620-5p hsa-miR-1587 hsa-miR-206 hsa-miR-6849-5p hsa-miR-122b-3p hsa-miR-4659a-3p hsa-miR-3189-3p
hsa-miR-9-5p hsa-miR-3200-3p hsa-miR-3919 hsa-miR-4310 hsa-miR-483-3p hsa-miR-361-3p hsa-miR-6791-3p hsa-miR-1271-5p hsa-miR-3529-3p hsa-miR-6858-5p hsa-miR-34a-5p hsa-miR-4276 hsa-miR-548l hsa-miR-5088-3p hsa-miR-23b-3p hsa-miR-3192-5p hsa-miR-450b-5p hsa-miR-1909-3p hsa-miR-4262 hsa-miR-6768-5p hsa-miR-3122 hsa-miR-4647 hsa-miR-500a-3p hsa-miR-378a-3p hsa-miR-4661-3p
hsa-miR-548ao-5p hsa-miR-193a-5p hsa-miR-4498 hsa-miR-320a-3p hsa-miR-3682-5p hsa-miR-6756-5p hsa-miR-5197-5p hsa-miR-3150b-3p hsa-miR-302f hsa-miR-6884-3p hsa-miR-1266-3p hsa-miR-1276 hsa-miR-676-5p hsa-miR-658 hsa-miR-6753-5p hsa-miR-3622b-5p hsa-miR-3190-5p hsa-miR-4428 hsa-miR-574-5p hsa-miR-4280 hsa-miR-6893-3p hsa-miR-4497 hsa-miR-6879-5p hsa-miR-5589-5p hsa-miR-581
hsa-miR-7849-3p hsa-miR-4441 hsa-miR-3680-3p hsa-miR-493-3p hsa-miR-5681b hsa-miR-2277-3p hsa-miR-7107-5p hsa-miR-6793-3p hsa-miR-548ay-3p hsa-miR-5682 hsa-miR-7706 hsa-miR-520c-5p hsa-miR-548ba hsa-miR-5698 hsa-miR-8068 hsa-miR-196b-5p hsa-miR-374a-5p hsa-miR-548b-3p hsa-miR-6741-3p hsa-miR-1827 hsa-let-7b-3p hsa-miR-3937 hsa-miR-147a hsa-miR-126-3p hsa-miR-6843-3p
hsa-miR-8078 hsa-miR-6895-3p hsa-miR-4691-5p hsa-miR-4648 hsa-miR-4676-5p hsa-miR-526b-3p hsa-miR-509-5p hsa-miR-182-5p hsa-miR-6818-3p hsa-miR-6752-3p hsa-miR-3617-5p hsa-miR-520h hsa-miR-6848-3p hsa-miR-548ae-3p hsa-miR-4533 hsa-miR-1262 hsa-miR-3678-3p hsa-miR-144-5p hsa-miR-6864-3p hsa-miR-6739-5p hsa-miR-4640-5p hsa-miR-16-5p hsa-miR-6842-5p hsa-miR-4666a-5p hsa-miR-3672
hsa-miR-556-5p hsa-miR-6818-5p hsa-miR-8063 hsa-miR-6796-5p hsa-miR-4790-3p hsa-miR-1255b-5p hsa-miR-5787 hsa-miR-146b-5p hsa-miR-6872-3p hsa-miR-1908-5p hsa-miR-142-3p hsa-miR-4802-5p hsa-miR-6874-5p hsa-miR-3135b hsa-miR-345-5p hsa-miR-1275 hsa-miR-10a-5p hsa-miR-4728-5p hsa-miR-6886-3p hsa-miR-6069 hsa-miR-340-5p hsa-miR-4763-3p hsa-miR-548am-5p hsa-miR-21-3p hsa-miR-664b-5p
hsa-miR-4436b-3p hsa-miR-6510-3p hsa-miR-5000-5p hsa-miR-5581-3p hsa-miR-499a-5p hsa-miR-6749-5p hsa-miR-5571-5p hsa-miR-429 hsa-miR-515-3p hsa-miR-6508-3p hsa-miR-6808-5p hsa-miR-4527 hsa-miR-3126-5p hsa-miR-153-5p hsa-miR-6866-5p hsa-miR-455-5p hsa-miR-1252-5p hsa-miR-616-5p hsa-miR-668-5p hsa-miR-3180 hsa-miR-548e-5p hsa-miR-4793-3p hsa-miR-7845-5p hsa-miR-6130 hsa-miR-7152-5p
hsa-miR-519c-5p hsa-let-7i-3p hsa-miR-4701-3p hsa-miR-548am-3p hsa-miR-542-3p hsa-miR-6754-5p hsa-miR-504-5p hsa-miR-3648 hsa-miR-133a-3p hsa-miR-16-1-3p hsa-miR-548ac hsa-miR-3668 hsa-miR-4731-5p hsa-miR-524-5p hsa-miR-6865-5p hsa-miR-4514 hsa-miR-1260a hsa-miR-6820-3p hsa-miR-410-3p hsa-miR-6785-5p hsa-let-7d-5p hsa-miR-374b-5p hsa-miR-1200 hsa-miR-6805-5p hsa-miR-6887-3p
hsa-miR-20a-5p hsa-miR-1343-5p hsa-miR-4322 hsa-miR-650 hsa-miR-5703 hsa-miR-6512-3p hsa-miR-5692c hsa-miR-6762-5p hsa-miR-4677-5p hsa-miR-520d-5p hsa-miR-3157-5p hsa-miR-4525 hsa-miR-7113-3p hsa-miR-3134 hsa-miR-610 hsa-miR-208a-3p hsa-miR-4672 hsa-miR-548v hsa-miR-4685-3p hsa-miR-133b hsa-miR-5008-5p hsa-miR-5590-3p hsa-miR-3121-3p hsa-miR-7855-5p hsa-miR-4267
hsa-miR-4275 hsa-miR-8485 hsa-miR-4516 hsa-miR-548ar-3p hsa-miR-32-5p hsa-miR-382-5p hsa-miR-6762-3p hsa-miR-8083 hsa-miR-24-3p hsa-miR-6836-5p hsa-miR-30b-5p hsa-miR-4257 hsa-miR-600 hsa-miR-4254 hsa-miR-3164 hsa-miR-525-3p hsa-miR-302e hsa-miR-3926 hsa-miR-155-5p hsa-miR-3976 hsa-miR-3660 hsa-miR-132-3p hsa-miR-25-3p hsa-miR-4645-5p hsa-miR-509-3-5p
hsa-miR-545-5p hsa-miR-1299 hsa-miR-503-5p hsa-miR-7160-5p hsa-miR-6720-5p hsa-miR-15a-5p hsa-miR-516b-5p hsa-miR-6876-3p hsa-miR-329-5p hsa-miR-663b hsa-miR-3689b-3p hsa-miR-6780a-5p hsa-miR-215-5p hsa-miR-548az-3p hsa-miR-6507-3p hsa-miR-1307-3p hsa-miR-6772-3p hsa-let-7f-2-3p hsa-miR-6733-5p hsa-miR-25-5p hsa-miR-8073 hsa-miR-7-1-3p hsa-miR-876-3p hsa-miR-203a-5p hsa-miR-4261
hsa-miR-548c-3p hsa-miR-5685 hsa-miR-19b-3p hsa-miR-340-3p hsa-miR-3681-5p hsa-miR-372-3p hsa-miR-548ah-5p hsa-miR-193b-3p hsa-miR-548av-5p hsa-miR-4727-5p hsa-miR-524-3p hsa-miR-454-3p hsa-miR-589-3p hsa-miR-3176 hsa-miR-99a-5p hsa-miR-548ah-3p hsa-miR-4667-5p hsa-miR-877-3p hsa-miR-3125 hsa-miR-4698 hsa-miR-204-3p hsa-miR-4644 hsa-miR-3616-3p hsa-miR-4756-3p hsa-miR-190a-5p
hsa-miR-212-5p hsa-miR-626 hsa-miR-15b-5p hsa-miR-152-3p hsa-miR-3173-3p hsa-miR-375-3p hsa-miR-6781-3p hsa-miR-491-3p hsa-miR-5196-5p hsa-miR-548aw hsa-miR-142-5p hsa-miR-362-5p hsa-miR-371b-5p hsa-miR-6735-3p hsa-miR-4260 hsa-miR-6744-5p hsa-miR-4487 hsa-miR-494-3p hsa-miR-642a-3p hsa-miR-5195-3p hsa-miR-3691-5p hsa-miR-1263 hsa-miR-1199-5p hsa-miR-1185-1-3p hsa-miR-183-5p
hsa-miR-18a-3p hsa-miR-138-5p hsa-miR-4282 hsa-miR-1277-5p hsa-miR-101-3p hsa-miR-1253 hsa-miR-4531 hsa-miR-6129 hsa-miR-548j-5p hsa-miR-4488 hsa-miR-3180-3p hsa-miR-625-5p hsa-miR-330-5p hsa-miR-641 hsa-miR-6819-5p hsa-miR-26b-5p hsa-miR-4659b-3p hsa-miR-1273h-5p hsa-miR-1281 hsa-miR-1255a hsa-miR-3907 hsa-miR-15b-3p hsa-miR-4425 hsa-miR-548ap-5p hsa-miR-4779
hsa-miR-197-3p hsa-miR-6787-5p hsa-miR-3155a hsa-miR-214-5p hsa-miR-200c-3p hsa-miR-149-3p hsa-miR-4717-3p hsa-miR-520a-3p hsa-miR-6803-5p hsa-miR-7973 hsa-miR-216b-3p hsa-miR-301b-3p hsa-miR-140-3p hsa-miR-3713 hsa-miR-338-3p hsa-miR-3714 hsa-miR-4649-5p hsa-miR-4296 hsa-miR-4436a hsa-miR-501-5p hsa-miR-5681a hsa-miR-301a-3p hsa-miR-377-3p hsa-miR-33a-3p hsa-miR-4769-5p
hsa-miR-4748 hsa-miR-4326 hsa-miR-6729-5p hsa-miR-4739 hsa-miR-4721 hsa-miR-3929 hsa-miR-7111-5p hsa-miR-4664-5p hsa-miR-1301-3p hsa-miR-4426 hsa-miR-548w hsa-miR-5696 hsa-miR-6829-3p hsa-miR-432-3p hsa-miR-4659a-5p hsa-miR-4649-3p hsa-miR-572 hsa-miR-642b-3p hsa-miR-4690-3p hsa-miR-5589-3p hsa-miR-520b-3p hsa-miR-2110 hsa-miR-548m hsa-miR-520d-3p hsa-miR-892b
hsa-miR-4723-5p hsa-miR-1228-5p hsa-miR-323a-5p hsa-miR-4715-5p hsa-miR-6799-5p hsa-miR-194-5p hsa-miR-218-5p hsa-miR-150-5p hsa-miR-4665-5p hsa-miR-194-3p hsa-miR-106a-5p hsa-miR-4255 hsa-miR-3912-3p hsa-miR-4659b-5p hsa-miR-3658 hsa-miR-19a-3p hsa-miR-3150a-3p hsa-miR-93-3p hsa-miR-4526 hsa-miR-6732-5p hsa-miR-3650 hsa-miR-661 hsa-miR-4718 hsa-miR-7703 hsa-miR-485-5p
hsa-miR-6852-3p hsa-miR-3665 hsa-miR-6500-3p hsa-miR-3138 hsa-miR-6870-5p hsa-miR-3169 hsa-miR-2115-3p hsa-miR-5693 hsa-miR-512-5p hsa-miR-1185-2-3p hsa-miR-17-5p hsa-miR-4700-3p hsa-miR-6760-5p hsa-miR-1243 hsa-miR-4505 hsa-miR-4306 hsa-miR-328-5p hsa-miR-5701 hsa-miR-548aj-3p hsa-let-7g-5p hsa-miR-500a-5p hsa-miR-5191 hsa-let-7f-5p hsa-miR-33a-5p hsa-miR-4725-5p
hsa-miR-6761-5p hsa-miR-605-5p hsa-miR-6737-5p hsa-miR-216a-3p hsa-miR-6794-5p hsa-miR-4418 hsa-miR-6827-5p hsa-miR-770-5p hsa-miR-2467-5p hsa-miR-29a-3p hsa-miR-7157-5p hsa-miR-668-3p hsa-miR-365a-3p hsa-miR-656-3p hsa-miR-205-5p hsa-miR-424-5p hsa-miR-4668-5p hsa-miR-548s hsa-miR-758-5p hsa-miR-21-5p hsa-miR-548n hsa-miR-449b-3p hsa-miR-942-5p hsa-miR-448 hsa-miR-576-5p
hsa-miR-3912-5p hsa-miR-1237-3p hsa-miR-3120-3p hsa-miR-4789-5p hsa-miR-6812-5p hsa-miR-1260b hsa-miR-4676-3p hsa-miR-4486 hsa-miR-7112-3p hsa-miR-6810-5p hsa-miR-6801-3p hsa-miR-452-5p hsa-miR-938 hsa-miR-4524a-3p hsa-miR-4284 hsa-miR-1257 hsa-miR-33b-3p hsa-miR-221-3p hsa-miR-544b hsa-miR-6832-5p hsa-miR-4673 hsa-miR-500b-5p hsa-miR-3196 hsa-miR-6798-5p hsa-miR-4281
hsa-miR-8076 hsa-miR-766-5p hsa-miR-548az-5p hsa-miR-30d-3p hsa-miR-5697 hsa-miR-548ax hsa-miR-548ay-5p hsa-miR-219b-3p hsa-miR-3611 hsa-miR-548o-5p hsa-miR-219a-1-3p hsa-miR-3140-3p hsa-miR-187-5p hsa-miR-744-3p hsa-miR-4769-3p hsa-miR-4710 hsa-miR-1265 hsa-miR-200b-3p hsa-miR-4772-3p hsa-miR-507 hsa-miR-548ab hsa-let-7a-2-3p hsa-miR-302b-3p hsa-miR-3674 hsa-miR-523-5p
hsa-miR-548au-5p hsa-miR-380-5p hsa-miR-6827-3p hsa-miR-5007-5p hsa-miR-34b-5p hsa-miR-7704 hsa-miR-563 hsa-miR-1295a hsa-miR-4289 hsa-miR-138-1-3p hsa-miR-675-5p hsa-miR-6824-3p hsa-miR-451a hsa-miR-196a-5p hsa-miR-1250-3p hsa-miR-4762-5p hsa-miR-4716-3p hsa-miR-6894-5p hsa-miR-4259 hsa-miR-31-5p hsa-miR-665 hsa-miR-151a-3p hsa-miR-519d-3p hsa-miR-4712-5p hsa-miR-6734-3p
hsa-miR-3689a-3p hsa-miR-5586-3p hsa-miR-4632-5p hsa-miR-576-3p hsa-miR-6742-3p hsa-miR-6815-5p hsa-miR-4469 hsa-miR-7162-3p hsa-let-7a-3p hsa-miR-624-5p hsa-miR-4662b hsa-miR-185-5p hsa-miR-6514-5p hsa-miR-3679-5p hsa-miR-22-5p hsa-miR-6736-5p hsa-miR-6810-3p hsa-miR-330-3p hsa-miR-877-5p hsa-miR-455-3p hsa-miR-518d-5p hsa-miR-561-3p hsa-miR-557 hsa-miR-548aq-5p hsa-miR-548as-3p
hsa-miR-4637 hsa-miR-548ad-5p hsa-miR-6885-3p hsa-miR-4458 hsa-miR-3612 hsa-miR-3191-5p hsa-miR-3179 hsa-miR-4437 hsa-let-7i-5p hsa-miR-541-3p hsa-miR-1237-5p hsa-miR-639 hsa-miR-3160-3p hsa-miR-655-5p hsa-miR-6765-5p hsa-miR-2682-3p hsa-miR-190a-3p

microRNA set: regulation of cyclin-dependent protein serine/threonine kinase activity (GO:0000079)
